Organism: Mus musculus
Source: Alliance of Genome Resources curated wild-type expression
Aspect: anatomical structure

Genes expressed here (56):
- Cytl1 (cytokine-like 1): (TS23, RNA in situ) PMID:21267068
- Trmt10c (tRNA methyltransferase 10C, mitochondrial RNase P subunit): (TS23, RNA in situ) PMID:21267068
- Synpo (synaptopodin): (TS23, RNA in situ) PMID:21267068
- Marchf2 (membrane associated ring-CH-type finger 2): (TS23, RNA in situ) PMID:21267068
- Zfp469 (zinc finger protein 469): (TS23, RNA in situ) PMID:21267068
- Runx2 (runt related transcription factor 2): (TS23, RNA in situ) PMID:21267068
- E330013P04Rik (RIKEN cDNA E330013P04 gene): (TS23, RNA in situ) PMID:21267068
- Slc38a6 (solute carrier family 38, member 6): (TS23, RNA in situ) PMID:21267068
- Stc1 (stanniocalcin 1): (TS26, RNA in situ) PMID:11691643
- Tox (thymocyte selection-associated high mobility group box): (TS23, RNA in situ) PMID:21267068
- Peli2 (pellino 2): (TS23, RNA in situ) PMID:21267068
- Ccn2 (cellular communication network factor 2): (TS23, RNA in situ) PMID:21267068
- Tcam1 (testicular cell adhesion molecule 1): (TS23, RNA in situ) PMID:21267068
- Pth1r (parathyroid hormone 1 receptor): (TS23, RNA in situ) PMID:21267068
- H2-T22 (histocompatibility 2, T region locus 22): (TS23, RNA in situ) PMID:21267068
- Camkv (CaM kinase-like vesicle-associated): (TS23, RNA in situ) PMID:21267068
- Slc38a2 (solute carrier family 38, member 2): (TS23, RNA in situ) PMID:21267068
- Ptch1 (patched 1): (TS23, RNA in situ) PMID:21267068
- Tgif2 (TGFB-induced factor homeobox 2): (TS23, RNA in situ) PMID:21267068
- Stard3nl (STARD3 N-terminal like): (TS23, RNA in situ) PMID:21267068
- Tmem50b (transmembrane protein 50B): (TS23, RNA in situ) PMID:21267068
- Fibin (fin bud initiation factor homolog (zebrafish)): (TS23, RNA in situ) PMID:21267068
- Fgfrl1 (fibroblast growth factor receptor-like 1): (TS23, RNA in situ) PMID:21267068
- Ndrg2 (N-myc downstream regulated gene 2): (TS23, RNA in situ) PMID:21267068
- Gli3 (GLI-Kruppel family member GLI3): (TS23, RNA in situ) PMID:21267068
- Ism1 (isthmin 1, angiogenesis inhibitor): (TS23, RNA in situ) PMID:21267068
- Bcl9l (B cell CLL/lymphoma 9-like): (TS23, RNA in situ) PMID:21267068
- Tmc5 (transmembrane channel-like gene family 5): (TS23, RNA in situ) PMID:21267068
- Acot6 (acyl-CoA thioesterase 6): (TS23, RNA in situ) PMID:21267068
- Wwp2 (WW domain containing E3 ubiquitin protein ligase 2): (TS23, RNA in situ) PMID:21267068
- Btbd3 (BTB domain containing 3): (TS23, RNA in situ) PMID:21267068
- Col2a1 (collagen, type II, alpha 1): (TS23, RNA in situ) PMID:21267068
- Cspg4 (chondroitin sulfate proteoglycan 4): (TS23, RNA in situ) PMID:21267068
- Cthrc1 (collagen triple helix repeat containing 1): (TS23, RNA in situ) PMID:21267068
- Spmip6 (sperm microtubule inner protein 6): (TS23, RNA in situ) PMID:21267068
- Tut7 (terminal uridylyl transferase 7): (TS23, RNA in situ) PMID:21267068
- Podn (podocan): (TS23, RNA in situ) PMID:21267068
- Enpp2 (ectonucleotide pyrophosphatase/phosphodiesterase 2): (TS23, RNA in situ) PMID:21267068
- Serpine2 (serine (or cysteine) peptidase inhibitor, clade E, member 2): (TS23, RNA in situ) PMID:21267068
- Erg (ETS transcription factor): (TS23, RNA in situ) PMID:21267068
- Slc27a1 (solute carrier family 27 (fatty acid transporter), member 1): (TS23, RNA in situ) PMID:21267068
- Foxc2 (forkhead box C2): (TS23, RNA in situ) PMID:21267068
- Jdp2 (Jun dimerization protein 2): (TS23, RNA in situ) PMID:21267068
- Foxp2 (forkhead box P2): (TS23, RNA in situ) PMID:21267068
- Itpr3 (inositol 1,4,5-triphosphate receptor 3): (TS23, RNA in situ) PMID:21267068
- Hoxa13 (homeobox A13): (TS23, RNA in situ) PMID:21267068
- Emp3 (epithelial membrane protein 3): (TS23, RNA in situ) PMID:21267068
- Crispld1 (cysteine-rich secretory protein LCCL domain containing 1): (TS23, RNA in situ) PMID:21267068
- Foxf2 (forkhead box F2): (TS23, RNA in situ) PMID:21267068
- Col27a1 (collagen, type XXVII, alpha 1): (TS23, RNA in situ) PMID:21267068
- Tgfbi (transforming growth factor, beta induced): (TS23, RNA in situ) PMID:21267068
- Wscd2 (WSC domain containing 2): (TS23, RNA in situ) PMID:21267068
- Pou3f3 (POU domain, class 3, transcription factor 3): (TS23, RNA in situ) PMID:21267068
- Prickle1 (prickle planar cell polarity protein 1): (TS23, RNA in situ) PMID:21267068
- Col9a1 (collagen, type IX, alpha 1): (TS23, RNA in situ) PMID:21267068
- Foxq1 (forkhead box Q1): (TS23, RNA in situ) PMID:21267068

Structure: forelimb digit 2 phalanx
Identifier: EMAPA:19115
Parent terms: is a forelimb phalanx; part of forelimb digit 2
